Organism: Mus musculus
Source: RegNetwork

Targets (8):
Esrrb L3mbtl2 Mbd2 Nacc1 Nanog Pou5f1 Sall4 Tfcp2l1

Regulator: Gatad2b (GATA zinc finger domain containing 2B)
